Sulindac sulfide
Homo sapiens, miEAA, SM2miR mature

microRNAs (4):
- hsa-miR-17-5p
- hsa-miR-10b-5p
- hsa-miR-21-5p
- hsa-miR-9-5p
